Curated Gene Ontology annotations of one organism
Evidence codes: EXP inferred from experiment

extracellular region (cellular component, GO:0005576)
- P0CF02 (U1-poneritoxin-Da4a): located in, EXP PMID:19879289
- P0CF03 (U1-poneritoxin-Da2a): located in, EXP PMID:19879289
- P0CF04 (U1-poneritoxin-Da1a): located in, EXP PMID:19879289
- P0CF01 (U1-poneritoxin-Da3b): located in, EXP PMID:19879289
- P0CF05 (M-poneritoxin-Da4b): located in, EXP PMID:19879289

Organism: Dinoponera australis
